Set: determination of bilateral symmetry
Species: Homo sapiens
Database: Harmonizome dataset GO Biological Process Annotations 2015
Description: The establishment of an organism's body plan or part of an organism with respect to a single longitudinal plane. The pattern can either be symmetric, such that the halves are mirror images, or asymmetric where the pattern deviates from this symmetry. (Gene Ontology, GO_0009855)
Link: http://amigo.geneontology.org/amigo/term/GO:0009855
Set type: biological process

Genes (49):
ACVR1, ACVR2A, ACVR2B, ALDH1A2, ALG5, ARL6, AXIN1, BBS7, CCDC39, CCDC40, CFC1, CITED2, DAAM2, DAND5, DISP1, DLL1, DNAAF1, DNAAF19, DNAAF4, DPCD, DYNC2H1, DYNC2LI1, FGF10, FOXF1, GALNT11,
IFT88, KIF3B, LEFTY1, MEGF8, MKKS, NKX3-2, NME7, NOTCH1, NOTCH2, NOTO, NPHP3, PCSK6, PITX2, PKD2, RIPPLY2, RPGRIP1L, RTTN, SHH, SMO, STIL, TBX1, TBXT, TGIF1, ZIC3
